# inviable (part 3 of 4)

Organism: Saccharomyces cerevisiae S288C
Source: Saccharomyces Genome Database phenotype annotations
Aspect: observable

The inability to grow under standard growth conditions. For S. cerevisiae, this means that visible colonies are not formed from single cells on complete glucose medium (YPD) plates at 30 deg C under normal atmospheric conditions.

Genes whose perturbation gives this phenotype, continued:
- PGK1: null, systematic mutation set PMID:12140549
- PGS1: null, systematic mutation set PMID:12140549
- PHO90: null, systematic mutation set PMID:20413493
- PHS1: null, systematic mutation set PMID:12140549
- PIK1: null, classical genetics PMID:8248783; null, classical genetics PMID:8194527; null, systematic mutation set PMID:12140549; 3 more
- PIS1: null, classical genetics PMID:3031032; null, systematic mutation set PMID:12140549
- PKC1 (protein kinase C): conditional, classical genetics, permissive temperature (26°C), unable to grow at the permissive temperature unless media is supplemented with 25 mM CaCl2 (efficacy PMID:1740473; null, classical genetics, rapid loss of viability and rapid cell lysis of budded cells, including a high frequency of nonrefra PMID:1740473; null, classical genetics PMID:2196995; 1 more
- PKH2: null, classical genetics PMID:9639312
- PLC1: null, classical genetics PMID:8383328; null, classical genetics PMID:7753023
- PLP2: null, classical genetics PMID:10749875; null, systematic mutation set PMID:12140549; null, systematic mutation set PMID:20413493
- PMA1: null, systematic mutation set PMID:12140549
- PMI40: null, systematic mutation set PMID:12140549
- POB3: null, systematic mutation set PMID:12140549
- POL1: null, classical genetics PMID:3907855; null, systematic mutation set PMID:12140549
- POL12: null, classical genetics PMID:8289832; null, systematic mutation set PMID:12140549
- POL2: null, classical genetics, 90% undergo 1-2 divisions and then arrest as dumbbell-shaped cells PMID:2169349; null, classical genetics, 75% of inviable cells arrest as dumbbell-shaped single cells, with remained arresting as 2-3 cells w PMID:2169349; null, systematic mutation set PMID:12140549
- POL3: null, systematic mutation set PMID:12140549; dominant negative, homozygous diploid, cells were homozygous for the pol3 deletion and carried a plasmid expressing pol3-01,L612G PMID:24388879; dominant negative, homozygous diploid, cells were homozygous for the pol3 deletion and carried a plasmid expressing pol3-01,L612M PMID:24388879
- POL30: null, systematic mutation set PMID:12140549
- POL31: null, classical genetics PMID:7567461; null, systematic mutation set PMID:12140549
- POL5: null, classical genetics PMID:12093911; null, systematic mutation set PMID:12140549
- POP1: null, classical genetics PMID:7926742; null, systematic mutation set PMID:12140549
- POP2: null, systematic mutation set PMID:20413493
- POP3 (Pop3p): null, classical genetics PMID:9029160; null, systematic mutation set PMID:12140549
- POP4: null, systematic mutation set PMID:12140549
- POP5: null, classical genetics PMID:9620854; null, classical genetics PMID:1583694; null, systematic mutation set PMID:12140549
- POP6: null, classical genetics PMID:9620854; null, systematic mutation set PMID:12140549
- POP7: null, classical genetics PMID:9620854; null, systematic mutation set PMID:12140549
- POP8: null, classical genetics PMID:9620854; null, systematic mutation set PMID:12140549
- PRE1: null, classical genetics PMID:2001673; null, systematic mutation set PMID:12140549
- PRE10: null, systematic mutation set PMID:12140549
- PRE2: null, classical genetics PMID:8383129; reduction of function, classical genetics PMID:9312134; null, classical genetics PMID:1452031; 2 more
- PRE3: null, systematic mutation set PMID:12140549
- PRE4: null, systematic mutation set PMID:12140549
- PRE5: null, systematic mutation set PMID:12140549
- PRE6 (proteasome core particle subunit alpha 4): null, systematic mutation set PMID:12140549
- PRE7: null, classical genetics PMID:1734860; null, systematic mutation set PMID:12140549
- PRE8: null, systematic mutation set PMID:12140549
- PRI1: null, classical genetics PMID:2023935; null, systematic mutation set PMID:12140549
- PRI2: null, classical genetics PMID:2023935; null, systematic mutation set PMID:12140549; reduction of function, classical genetics PMID:30541886
- PRO3: null, systematic mutation set PMID:12140549
- PRP11: null, systematic mutation set PMID:12140549
- PRP16: null, classical genetics PMID:2138057; null, systematic mutation set PMID:12140549
- PRP19: null, classical genetics PMID:8441419; null, systematic mutation set PMID:12140549
- PRP2: overexpression, classical genetics PMID:8112301; null, systematic mutation set PMID:12140549
- PRP21 (Prp21p): null, systematic mutation set PMID:12140549
- PRP22: null, systematic mutation set PMID:12140549
- PRP24: null, systematic mutation set PMID:12140549
- PRP28: null, classical genetics PMID:2010088; null, systematic mutation set PMID:12140549
- PRP3: null, systematic mutation set PMID:12140549
- PRP31: null, systematic mutation set PMID:12140549
- PRP38 (U4/U6-U5 snRNP complex subunit PRP38): null, systematic mutation set PMID:12140549
- PRP39: null, systematic mutation set PMID:12140549
- PRP4 (U4/U6-U5 snRNP complex subunit PRP4): null, systematic mutation set PMID:12140549
- PRP40: null, systematic mutation set PMID:12140549
- PRP42: null, systematic mutation set PMID:12140549
- PRP43: null, systematic mutation set PMID:12140549
- PRP45: null, classical genetics PMID:1825988; null, systematic mutation set PMID:12140549
- PRP46: null, systematic mutation set PMID:12140549; null, classical genetics PMID:12554883
- PRP5: null, systematic mutation set PMID:12140549
- PRP6: null, classical genetics PMID:1848649; null, systematic mutation set PMID:12140549
- PRP8: null, classical genetics PMID:2835658
- PRP9: null, classical genetics PMID:1848649; null, systematic mutation set PMID:12140549
- PRT1: null, systematic mutation set PMID:12140549
- PSA1: null, systematic mutation set PMID:12140549
- PSE1: null, systematic mutation set PMID:12140549
- PSF1: null, classical genetics PMID:10649455; null, homozygous diploid, systematic mutation set PMID:11470404; null, systematic mutation set PMID:12140549
- PSF2: null, systematic mutation set PMID:12140549
- PSF3: null, systematic mutation set PMID:12140549
- PSP1: overexpression, systematic mutation set PMID:16455487
- PTA1: null, systematic mutation set PMID:12140549; null, classical genetics PMID:19188448
- PTI1: null, homozygous diploid, systematic mutation set PMID:11470404; null, systematic mutation set PMID:12140549
- PTR3: null, systematic mutation set PMID:12140549
- PUF4: overexpression, systematic mutation set PMID:16455487
- PUP1: null, systematic mutation set PMID:12140549; null, classical genetics, impaired growth, even in the absence of stress PMID:40140419
- PUP2: null, systematic mutation set PMID:12140549; reduction of function, classical genetics PMID:30940569
- PUP3: null, systematic mutation set PMID:12140549
- PWP1: null, systematic mutation set PMID:12140549
- PWP2: null, systematic mutation set PMID:12140549
- PXR1: null, systematic mutation set PMID:12140549; null, classical genetics PMID:12489128
- PZF1: null, classical genetics PMID:1737784; null, systematic mutation set PMID:12140549
- QNS1: null, systematic mutation set PMID:12140549; null, classical genetics PMID:12898714
- QRI1: null, systematic mutation set PMID:12140549; overexpression, systematic mutation set PMID:16455487
- RAD27: null, homozygous diploid, systematic mutation set, elevated temperature (37°C), ploidy-specific thermosensitive; tetraploid derivative of the homozygous gene deletion collection st PMID:17024086
- RAD3: null, classical genetics PMID:3885009; reduction of function, classical genetics PMID:3023877; null, systematic mutation set PMID:12140549
- RAD50: null, homozygous diploid, systematic mutation set, ploidy-specific lethality; tetraploid derivative of the homozygous gene deletion collection strain i PMID:17024086
- RAD51: null, homozygous diploid, elevated temperature (37°C), ploidy-specific lethality; tetraploid derivative of the homozygous deletion strain is temperature se PMID:17024086
- RAD52: null, homozygous diploid, elevated temperature (37°C), ploidy-specific lethality; tetraploid derivative of the homozygous deletion strain is temperature se PMID:17024086
- RAD53: null, systematic mutation set PMID:12140549
- RAD54: null, homozygous diploid, systematic mutation set, elevated temperature (37°C), ploidy-specific thermosensitive; tetraploid derivative of the homozygous gene deletion collection st PMID:17024086
- RAD59: null, homozygous diploid, elevated temperature (37°C), ploidy-specific lethality; tetraploid derivative of the homozygous gene deletion collection strain i PMID:17024086
- RAM2: null, systematic mutation set PMID:12140549
- RAP1: null, systematic mutation set PMID:12140549
- RAT1: null, classical genetics PMID:1628825; null, systematic mutation set PMID:12140549
- RBA50: null, systematic mutation set PMID:12140549
- RCL1: null, classical genetics PMID:10790377; null, systematic mutation set PMID:12140549
- RCM1 (rRNA (cytosine-C5-)-methyltransferase RCM1): unspecified, classical genetics PMID:23913415
- RDN25-1: null, classical genetics, mutant rRNA is expressed in a background deleted for all other copies PMID:21441349
- RDN25-2: null, classical genetics, mutant rRNA is expressed in a background deleted for all other copies PMID:21441349
- RDS3: null, systematic mutation set PMID:12140549
- REA1 (AAA family ATPase midasin): null, systematic mutation set PMID:12140549; null, classical genetics PMID:19737519
- REB1: null, systematic mutation set PMID:12140549
- RER2: null, systematic mutation set PMID:12140549
- RET1: null, systematic mutation set PMID:12140549
- RET2: null, systematic mutation set PMID:12140549; null, systematic mutation set PMID:20413493
- RET3: null, systematic mutation set PMID:12140549; null, classical genetics PMID:9058184
- REX2: overexpression, systematic mutation set PMID:16455487
- RFA1: null, systematic mutation set PMID:12140549
- RFA2: null, systematic mutation set PMID:12140549
- RFA3: null, systematic mutation set PMID:12140549
- RFC1: null, systematic mutation set PMID:12140549
- RFC2: null, systematic mutation set PMID:12140549
- RFC3 (replication factor C subunit 3): null, systematic mutation set PMID:12140549
- RFC4: null, systematic mutation set PMID:12140549
- RFC5: null, systematic mutation set PMID:12140549
- RFT1: null, systematic mutation set PMID:12140549
- RGR1 (Rgr1p): null, systematic mutation set PMID:12140549
- RHO1: null, systematic mutation set PMID:12140549
- RHO3: null, systematic mutation set PMID:12140549; null, systematic mutation set PMID:20413493
- RIA1: null, systematic mutation set PMID:12140549
- RIB2: null, systematic mutation set PMID:12140549
- RIB3: null, systematic mutation set PMID:12140549
- RIB5: null, systematic mutation set PMID:12140549
- RIB7: null, systematic mutation set PMID:12140549
- RIM2: null, systematic mutation set PMID:12140549; overexpression, systematic mutation set PMID:16455487
- RIO1: activation, classical genetics PMID:11972772; null, classical genetics PMID:11972772; null, classical genetics, germinate but stop growth after one to three divisions arresting in either late G1 or as large-budde PMID:11972772; 2 more
- RIO2 (protein kinase RIO2): null, systematic mutation set PMID:12140549
- RIX1: null, systematic mutation set PMID:12140549
- RIX7 (putative AAA family ATPase RIX7): null, systematic mutation set PMID:12140549
- RKI1 (ribose-5-phosphate isomerase RKI1): null, classical genetics PMID:8929392; null, systematic mutation set PMID:12140549
- RLI1: null, systematic mutation set PMID:12140549; overexpression, systematic mutation set PMID:16455487; reduction of function, classical genetics, mutant is inviable under aerobic conditions, but viable under anaerobic conditions PMID:23318452
- RLP24: null, systematic mutation set PMID:12140549; null, classical genetics PMID:31909713
- RLP7: null, classical genetics PMID:8256515; null, systematic mutation set PMID:12140549
- RMP1 (Rmp1p): null, classical genetics PMID:11754485; null, systematic mutation set PMID:12140549
- RNA1: null, classical genetics PMID:2674676; null, systematic mutation set PMID:12140549
- RNA14 (cleavage polyadenylation factor subunit RNA14): null, systematic mutation set PMID:12140549
- RNA15: null, systematic mutation set PMID:12140549
- RNQ1 (prion domain-containing protein RNQ1): overexpression, large-scale survey PMID:1468625
- RNR1: null, classical genetics PMID:2199320
- RNR2: unspecified, classical genetics PMID:3313004; null, systematic mutation set PMID:12140549
- RNT1 (ribonuclease III): null, systematic mutation set PMID:12140549
- ROK1: null, classical genetics PMID:8529880; null, systematic mutation set PMID:12140549
- ROM2: null, systematic mutation set PMID:20413493
- ROT1: null, systematic mutation set PMID:12140549; null, classical genetics PMID:15470097; null, classical genetics PMID:16567426; 2 more
- RPA135: null, classical genetics PMID:1990281; null, systematic mutation set PMID:12140549
- RPA190 (DNA-directed RNA polymerase I core subunit RPA190): null, classical genetics PMID:2830265; null, systematic mutation set PMID:12140549
- RPA43: null, classical genetics PMID:7592632; null, systematic mutation set PMID:12140549
- RPB10: null, classical genetics PMID:2211663; null, systematic mutation set PMID:12140549
- RPB11: null, classical genetics PMID:8508029; null, systematic mutation set PMID:12140549; reduction of function, classical genetics PMID:16537912
- RPB2: null, classical genetics PMID:3547406; null, systematic mutation set PMID:12140549
- RPB3: null, classical genetics PMID:2685562; null, systematic mutation set PMID:12140549
- RPB5: null, classical genetics PMID:2186966; null, systematic mutation set PMID:12140549
- RPB7: null, classical genetics PMID:8488730; null, systematic mutation set PMID:12140549
- RPB8: null, classical genetics PMID:2186966; null, systematic mutation set PMID:12140549
- RPC10: null, classical genetics PMID:1617300; null, systematic mutation set PMID:12140549
- RPC11: null, classical genetics PMID:9869639; null, systematic mutation set PMID:12140549
- RPC17: null, classical genetics PMID:10407272; null, classical genetics PMID:10611227; null, systematic mutation set PMID:12140549
- RPC19: null, classical genetics PMID:1869554; null, systematic mutation set PMID:12140549
- RPC25: null, classical genetics PMID:8065349; null, systematic mutation set PMID:12140549
- RPC31: null, classical genetics PMID:2835668; null, classical genetics PMID:2201900; null, systematic mutation set PMID:12140549
- RPC34: null, classical genetics PMID:1400451; null, systematic mutation set PMID:12140549
- RPC37: null, classical genetics PMID:10375630; null, systematic mutation set PMID:12140549
- RPC40: null, systematic mutation set PMID:12140549; null, classical genetics PMID:3815519
- RPC53: null, classical genetics PMID:1406624; null, systematic mutation set PMID:12140549
- RPC82: null, classical genetics PMID:1406632; null, systematic mutation set PMID:12140549
- RPF1: null, classical genetics PMID:12702244; null, systematic mutation set PMID:12140549
- RPF2: null, classical genetics PMID:12702244; null, classical genetics PMID:10375630; null, systematic mutation set PMID:12140549
- RPG1: null, classical genetics PMID:9506897; null, systematic mutation set PMID:12140549
- RPL10: null, systematic mutation set PMID:12140549; null, classical genetics PMID:22377630
- RPL15A: null, systematic mutation set PMID:12140549; null, classical genetics PMID:22377630
- RPL17A: null, systematic mutation set PMID:12140549
- RPL18A: null, systematic mutation set PMID:12140549; null, classical genetics PMID:22377630
- RPL25: null, systematic mutation set PMID:12140549; null, classical genetics PMID:22377630
- RPL28 (60S ribosomal protein uL15 RPL28): null, systematic mutation set PMID:12140549; null, classical genetics PMID:22377630
- RPL3: null, systematic mutation set PMID:12140549; null, classical genetics PMID:22377630
- RPL30 (60S ribosomal protein eL30 RPL30): null, systematic mutation set PMID:12140549; null, classical genetics PMID:22377630
- RPL32: null, systematic mutation set PMID:12140549; null, classical genetics PMID:22377630
- RPL33A: null, systematic mutation set PMID:12140549
- RPL42A: null, systematic mutation set PMID:12140549; null, classical genetics PMID:22377630; reduction of function, classical genetics PMID:29566228
- RPL5: null, systematic mutation set PMID:12140549; reduction of function, classical genetics PMID:10673025; null, classical genetics PMID:22377630
- RPM2: null, classical genetics PMID:7544434; null, systematic mutation set PMID:12140549
- RPN1: null, classical genetics PMID:8970163
- RPN11: null, systematic mutation set PMID:12140549
- RPN12: null, classical genetics PMID:1563492; null, systematic mutation set PMID:12140549
- RPN2 (proteasome regulatory particle base subunit RPN2): null, systematic mutation set PMID:12140549
- RPN3: null, systematic mutation set PMID:12140549
- RPN5: null, systematic mutation set PMID:12140549
- RPN6: null, systematic mutation set PMID:12140549
- RPN7: null, systematic mutation set PMID:12140549
- RPN8: null, systematic mutation set PMID:12140549
- RPN9: null, systematic mutation set PMID:12140549
- RPO21: null, classical genetics PMID:3304659; null, systematic mutation set PMID:12140549; null, classical genetics PMID:18538653; 1 more
- RPO26: null, classical genetics PMID:2186966; null, classical genetics PMID:2247052; null, classical genetics PMID:7651387; 1 more
- RPO31: null, classical genetics PMID:2841184; null, systematic mutation set PMID:12140549
- RPP0: null, systematic mutation set PMID:12140549; null, classical genetics PMID:22377630
- RPP1: null, systematic mutation set PMID:12140549
- RPR2: null, classical genetics PMID:9620854; null, systematic mutation set PMID:12140549
- RPS10A: null, systematic mutation set PMID:20413493
- RPS13: null, systematic mutation set PMID:12140549; null, classical genetics PMID:22377630
- RPS15: null, systematic mutation set PMID:12140549; null, classical genetics PMID:22377630
- RPS2: null, systematic mutation set PMID:12140549; null, classical genetics PMID:22377630; dominant negative, classical genetics, ectopic expression as a GFP fusion protein is lethal in wt cells PMID:31182640; 1 more
- RPS20: null, systematic mutation set PMID:12140549; null, classical genetics PMID:22377630
- RPS26A: overexpression, systematic mutation set PMID:16455487
- RPS28A: null, classical genetics PMID:22377630
- RPS3: null, classical genetics PMID:8670293; null, systematic mutation set PMID:12140549; null, classical genetics PMID:22377630
- RPS30B: null, classical genetics PMID:22377630
- RPS31: null, systematic mutation set PMID:12140549; null, classical genetics PMID:22377630
- RPS5: null, systematic mutation set PMID:12140549; null, classical genetics PMID:22377630
- RPT1: null, classical genetics, 271 internal amino acids replaced with a HIS3 fragment PMID:8247132; null, systematic mutation set PMID:12140549
- RPT2 (proteasome regulatory particle base subunit RPT2): null, systematic mutation set PMID:12140549
- RPT3: reduction of function, classical genetics PMID:9724628; null, systematic mutation set PMID:12140549
- RPT4: null, systematic mutation set PMID:12140549
- RPT5: null, classical genetics PMID:7754704; null, systematic mutation set PMID:12140549
- RPT6: null, systematic mutation set PMID:12140549
- RRB1: null, systematic mutation set PMID:12140549
- RRN11: null, systematic mutation set PMID:12140549
- RRN3: null, systematic mutation set PMID:12140549
- RRN5: null, systematic mutation set PMID:12140549
- RRN6: null, systematic mutation set PMID:12140549
- RRN7: null, systematic mutation set PMID:12140549
- RRN9: null, systematic mutation set PMID:12140549
- RRP1: null, systematic mutation set PMID:12140549
- RRP12: null, systematic mutation set PMID:12140549
- RRP14: null, systematic mutation set PMID:12140549
- RRP15: null, systematic mutation set PMID:12140549
- RRP17: null, systematic mutation set PMID:12140549
- RRP3: null, systematic mutation set PMID:12140549
- RRP36: null, systematic mutation set PMID:12140549
- RRP4: null, classical genetics PMID:8600032; repressible, classical genetics PMID:9390555; null, systematic mutation set PMID:12140549; 1 more
- RRP40: repressible, classical genetics PMID:10465791
- RRP42: repressible, classical genetics PMID:9390555; null, systematic mutation set PMID:12140549
- RRP43: repressible, classical genetics PMID:9390555; null, systematic mutation set PMID:12140549
- RRP45 (exosome non-catalytic core subunit RRP45): repressible, classical genetics PMID:10465791; null, systematic mutation set PMID:12140549
- RRP46: repressible, classical genetics PMID:10465791; null, systematic mutation set PMID:12140549
- RRP5: null, classical genetics PMID:8896463; null, systematic mutation set PMID:12140549
- RRP7: null, classical genetics PMID:9271380; null, systematic mutation set PMID:12140549
- RRP9: null, systematic mutation set PMID:12140549
- RRS1: null, classical genetics PMID:10688653; null, systematic mutation set PMID:12140549
- RSA4: null, systematic mutation set PMID:12140549; dominant negative, classical genetics PMID:19737519; overexpression, classical genetics PMID:19737519; 1 more
- RSC3: null, classical genetics PMID:11336698; null, systematic mutation set PMID:12140549
- RSC30: null, classical genetics PMID:11336698
- RSC4: null, classical genetics PMID:10095102; null, systematic mutation set PMID:12140549
- RSC58: null, systematic mutation set PMID:12140549
- RSC6 (Rsc6p): null, classical genetics PMID:8980231; null, systematic mutation set PMID:12140549
- RSC8 (Rsc8p): null, classical genetics PMID:9121424; null, systematic mutation set PMID:12140549
- RSC9: null, systematic mutation set PMID:12140549
- RSE1: null, systematic mutation set PMID:12140549
- RSM10 (mitochondrial 37S ribosomal protein uS10m RSM10): null, systematic mutation set PMID:12140549
- RSP5: null, systematic mutation set PMID:12140549
- RTN1: overexpression, systematic mutation set PMID:16455487
- RTP1: null, systematic mutation set PMID:12140549
- RTS2: null, systematic mutation set PMID:12140549
- RTT105: null, systematic mutation set PMID:12140549
- RVB1: null, classical genetics PMID:10428817; null, classical genetics PMID:9774387; null, systematic mutation set PMID:12140549; 1 more
- RVB2: null, classical genetics PMID:10428817; null, systematic mutation set PMID:12140549; null, classical genetics PMID:10882073
- SAC1: null, classical genetics, nitrogen starvation, essential for autophagy; inviable after 3 day nitrogen starvation followed by transfer to rich media PMID:32693712; null, classical genetics, nitrogen starvation, null mutant is inviable in nitrogen starvation media PMID:38258560
- SAC7: overexpression, systematic mutation set PMID:16455487
- SAD1: null, systematic mutation set PMID:12140549
- SAH1: null, systematic mutation set PMID:12140549
- SAM35: null, systematic mutation set PMID:12140549; null, classical genetics PMID:15326197
- SAM50: null, classical genetics, Spores lacking YNL026W germinate and produce microcolonies of 200-400 cells with heterogeneous bud s PMID:10649453; null, systematic mutation set PMID:12140549
- SAR1: null, classical genetics PMID:2512296; null, systematic mutation set PMID:12140549
- SAS10: null, classical genetics PMID:9611201; null, systematic mutation set PMID:12140549
- SBH2: null, systematic mutation set PMID:20413493
- SCC2: null, systematic mutation set PMID:12140549
- SCC4 (cohesin-loading factor complex subunit SCC4): null, systematic mutation set PMID:12140549
- SCD5: null, classical genetics PMID:8688556; null, systematic mutation set PMID:12140549; overexpression, systematic mutation set PMID:16455487
- SCL1: null, systematic mutation set PMID:12140549
- SCM3: null, systematic mutation set PMID:12140549
- SCO2: overexpression, systematic mutation set PMID:16455487
- SDA1: null, classical genetics PMID:10704371; null, systematic mutation set PMID:12140549
- SDH3: null, systematic mutation set PMID:12140549
- SDO1: null, systematic mutation set PMID:12140549
- SDS22: null, systematic mutation set PMID:12140549
- SEC1: null, systematic mutation set PMID:12140549
- SEC10: null, systematic mutation set PMID:12140549
- SEC11: null, systematic mutation set PMID:12140549
- SEC12: null, systematic mutation set PMID:12140549
- SEC13: null, classical genetics PMID:8432727; null, systematic mutation set PMID:12140549
- SEC14: null, classical genetics PMID:2407740; null, classical genetics PMID:2466847; null, systematic mutation set PMID:12140549
- SEC15: null, systematic mutation set PMID:12140549
- SEC16: null, systematic mutation set PMID:12140549
- SEC17: null, classical genetics PMID:8154187; null, systematic mutation set PMID:12140549
- SEC18: null, systematic mutation set PMID:12140549
- SEC2: null, systematic mutation set PMID:12140549
- SEC20: null, systematic mutation set PMID:12140549
- SEC21: null, systematic mutation set PMID:12140549
- SEC23: null, systematic mutation set PMID:12140549
- SEC24: null, classical genetics PMID:10749860; null, systematic mutation set PMID:12140549
- SEC26: null, classical genetics PMID:7929113; null, systematic mutation set PMID:12140549
- SEC27: null, classical genetics PMID:7929113; null, systematic mutation set PMID:12140549
- SEC3: null, systematic mutation set PMID:12140549
- SEC31: null, systematic mutation set PMID:12140549
- SEC39: null, systematic mutation set PMID:12140549
- SEC4 (Rab family GTPase SEC4): null, systematic mutation set PMID:12140549
- SEC5: null, systematic mutation set PMID:12140549
- SEC53: null, classical genetics PMID:3905826; null, systematic mutation set PMID:12140549; null, classical genetics PMID:30530630; 2 more
- SEC59: null, classical genetics PMID:2657387; null, systematic mutation set PMID:12140549
- SEC6: null, systematic mutation set PMID:12140549
- SEC61: null, classical genetics PMID:1550957; null, systematic mutation set PMID:12140549
- SEC62: null, systematic mutation set PMID:12140549
- SEC63: null, classical genetics PMID:2556404; null, systematic mutation set PMID:12140549
- SEC65: null, systematic mutation set PMID:12140549
- SEC7: null, systematic mutation set PMID:12140549
- SEC8: null, systematic mutation set PMID:12140549
- SEC9: null, classical genetics PMID:7954793; null, systematic mutation set PMID:12140549
- SED5: null, systematic mutation set PMID:12140549
- SEN1: null, systematic mutation set PMID:12140549; dominant negative, classical genetics PMID:25116135; reduction of function, classical genetics PMID:25116135; 1 more
- SEN15: null, classical genetics PMID:9200603; null, systematic mutation set PMID:12140549
- SEN2: null, classical genetics PMID:9200603; null, systematic mutation set PMID:12140549
- SEN34 (tRNA splicing endonuclease subunit SEN34): null, classical genetics PMID:9200603; null, systematic mutation set PMID:12140549
- SEN54: null, classical genetics PMID:9200603; null, systematic mutation set PMID:12140549
- SES1: null, systematic mutation set PMID:12140549
- SFB3: overexpression, systematic mutation set PMID:16455487
- SFC1: overexpression, systematic mutation set PMID:16455487
- SFH1: null, systematic mutation set PMID:12140549
- SFI1: null, classical genetics PMID:10455233; null, systematic mutation set PMID:12140549
- SFP1: overexpression, systematic mutation set PMID:16455487
- SFT1: null, systematic mutation set PMID:12140549
- SFT2 (Sft2p): overexpression, systematic mutation set PMID:16455487
- SGD1: null, systematic mutation set PMID:12140549
- SGO1: null, homozygous diploid, systematic mutation set, elevated temperature (37°C), ploidy-specific thermosensitive; tetraploid derivative of the homozygous gene deletion collection st PMID:17024086
- SGS1 (ATP-dependent DNA helicase SGS1): null, homozygous diploid, systematic mutation set, elevated temperature (37°C), ploidy-specific thermosensitive; tetraploid derivative of the homozygous gene deletion collection st PMID:17024086
- SGT1: null, classical genetics PMID:10445024; null, systematic mutation set PMID:12140549
- SGV1: null, classical genetics PMID:8293972; null, systematic mutation set PMID:12140549
- SHP1: repressible, classical genetics, unable to grow into colonies when the gal-inducible promoter is repressed on glucose PMID:20483956; null, classical genetics PMID:23418575
- SHQ1: null, systematic mutation set PMID:12140549
- SHR3: null, systematic mutation set PMID:12140549
- SIC1: null, homozygous diploid, systematic mutation set, elevated temperature (37°C), ploidy-specific thermosensitive; tetraploid derivative of the homozygous gene deletion collection st PMID:17024086
- SIS1: null, systematic mutation set PMID:12140549; reduction of function, classical genetics PMID:36264506
- SKI6: null, classical genetics PMID:9566888; null, classical genetics, null mutation also lethal in W303 strain background PMID:9818723; repressible, classical genetics PMID:9390555; 1 more
- SKI7: null, systematic mutation set PMID:20413493
- SKI8: null, systematic mutation set PMID:20413493
- SKP1: null, classical genetics PMID:8706132; null, classical genetics PMID:8670864; null, classical genetics PMID:8706131; 1 more
- SLA1: overexpression, classical genetics, elevated temperature (37°C), inviable when overexpressed at elevated temperature; addition of 1M sorbitol restores viability PMID:10594004
- SLA2: null, classical genetics PMID:7896828
- SLD2: null, classical genetics PMID:9742127; null, systematic mutation set PMID:12140549
- SLD3: null, systematic mutation set PMID:12140549; reduction of function, classical genetics PMID:17167415; reduction of function, classical genetics PMID:26912723
- SLD5: null, systematic mutation set PMID:12140549
- SLD7: null, systematic mutation set PMID:12140549
- SLN1: null, classical genetics, rich medium (YPD) PMID:8211183; null, systematic mutation set PMID:12140549
- SLU7: null, systematic mutation set PMID:12140549
- SLX5: overexpression, systematic mutation set PMID:16455487
- SLY1: null, classical genetics PMID:1990290; null, systematic mutation set PMID:12140549
- SMC1: null, systematic mutation set PMID:12140549; conditional, homozygous diploid, elevated temperature (33°C), ploidy-specific lethality; tetraploid derivative of the ts allele is temperature sensitive at 33°C a PMID:17024086
- SMC2: null, classical genetics PMID:10811823; null, classical genetics PMID:7698648; null, systematic mutation set PMID:12140549
- SMC3 (cohesin subunit SMC3): null, systematic mutation set PMID:12140549; conditional, classical genetics, elevated temperature (37°C) PMID:18653894; reduction of function, classical genetics PMID:18653894; 2 more
- SMC4 (condensin subunit SMC4): null, classical genetics PMID:10811823; null, systematic mutation set PMID:12140549
- SMC5 (DNA repair ATPase SMC5): null, systematic mutation set PMID:12140549; repressible, classical genetics, permissive temperature PMID:42597752

Identifier: APO:0000112
Parent terms: is a essentiality
Child terms with annotated genes: inviable (glucitol) (1); inviable (sirolimus) (1); inviable (galactose) (1)
